Transcription factor: EBF1 (EBF transcription factor 1)
Species: Homo sapiens
Database: ChEA3 tissue library, adipose
Content: genes co-expressed with the factor in samples of this tissue

Co-expressed genes (300):
NFIB, TSHZ2, ZNF704, NFIA, ANKRD12, CFLAR, SIK2, COBLL1, DMD, WNK1, SOX5, ATF7IP, BCL2, UTRN, MDM4, MRTFB, SMARCA2, PREX2, CAPS2, ZNF280D, ITSN1, PDZD2, AR, MAST4, N4BP2L2,
TNS1, NPIPB4, ABCA10, NTRK2, THSD7B, NFAT5, ZNF471, BRD10, TCF4, ARID4A, AFF1, RBMS3, MAGI1, ERICH1, PER3, DIAPH2, THSD7A, BAZ2B, MPV17L, TFDP2, PPP1R12B, STARD9, TAF8, CYP46A1, CFAP69,
FGF13, ARHGEF6, DNM3, GPR155, OGA, GATAD2B, ATP9A, SLC68A2P, B4GALNT2, PCDHB16, ZNF493, TNRC6A, SORBS1, BICRAL, ZBTB37, ITSN2, RBMS2, CWF19L2, GABRE, CEP126, ZNF429, CEP68, KMT2C, FRY, NCOA1,
ANKRD36B, PPP1R9A, KMT2E, RALGAPA2, SHPRH, TRMT10B, RNF180, YES1P1, GSE1, GALR1, AC024560.3, KANSL1, AKAP9, EGFEM1P, CCSER1, RPS4XP5, KALRN, CNTNAP3B, MAK, BLTP1, LPP, LYST, CRYBG3, KANSL1L, DYNC2I1,
ELK4, SYNE2, EIF4EBP2, RBM28, SHROOM4, FBXO15, ZC3H6, ARID1B, GOLGA4, FIGN, SMAD2, CACHD1, TJP1, USF3, PZP, SYCP1, CEP112, BMPR2, PCM1, BOD1L1, KIAA1671, WASF2, ZNF366, KLF8, MYCBP2,
EPB41L2, ARHGEF7, SZT2, APBB2, POTEC, SCAPER, TACC1, UBN2, RABGAP1L, PHLDB1, ZNF292, POU2F1, ANO2, SECISBP2, TRAPPC3L, SP1, DDX3P1, ZEB2, ABLIM1, CCDC66, PHLDB2, AC013461.1, KCNC4, SHE, PHC3,
ZSCAN30, RUNX1T1, FAM13A, ZNF431, SESTD1, FREM1, ASB4, TTC34, FRMD4A, AGO3, SYNE3, ABCC9, DMAC2L, CLASP2, NSD3, CASP10, SASH1, NPIPB5, TACC2, SPATA6L, SLFN12L, CHD9, EFHC1, ANKRD40, SEMA6A,
FGD4, FGD5, NBPF19, GOLGB1, EEF2K, MAML2, LVRN, SRRM1, TCF7L2, FRYL, GARNL3, KIAA1217, GAB2, ASH1L, APOL6, ERVW-1, RCOR3, KLHL3, SCAF11, GCSAML, ENOSF1, GAB1, CARINH, SPDYE16, ATP2B4,
SERPINA10, RP11-15J10.8, PLEKHA5, NHSL2, ALPK1, NBPF14, ZNF592, LHFPL5, INO80D, PCDHB13, AL354822.1, ZNF264, CENPC, CCDC30, CENATAC, HLF, GRK3, NR3C2, BX004987.1, FBXL20, RP11-386I23.1, GABPB2, MT-ND5, HERC1, TNRC6C,
NRDE2, MYORG, EYS, AKR1B15, PTPRB, FCRL5, SMG1, INO80C, ANKRD20A8P, KMT2A, RREB1, ADAM32, PCLO, KDM3B, ZNF662, ATRX, GHR, HIPK2, GTF2IRD2B, CSPG4P12, CEACAM8, NFX1, ZNF7, MYO6, ATF7IP2,
ADGB, RPL7L1P9, RNF150, RAB11FIP1P1, CDS2, XRN1, RBM33, DRC8, MARF1, RGS6, ZNF621, TLN2, HYCC2, ABCA5, WHAMMP3, RERE, KDM7A, ARHGAP31, PBX1, PHF3, NUP214, HECTD4, RGS22, MTND6P5, DYNAP,
CEP95, RP11-536C10.3, EPAS1, ESR2, AKAP11, FUT1, PARD3B, STAG3L3, TIGD1, CREBRF, KLHL24, ZFP14, ARHGAP21, EPB41L4A, VPS13C, SH3D19, PRDM2, ABCA6, BPTF, MYO5C, KIF16B, NIPBL, ITGA1, HELZ, PTPRS
